Organism: Drosophila melanogaster
Source: FlyEnrichr library GO Biological Process GeneRIF Predicted zscore
Set type: genes predicted for the term from their co-expression with genes already linked to it

Genes (9):
hpo, pins, Prp40, Ada3, Brf, Caf1-55, Chro, egg, Cbp80

Gene list: regulation of macroautophagy (GO:0016241)
